PROX2 (prospero homeobox 2)
Homo sapiens, ChEA3 tissue library, lung

Content: genes co-expressed with the factor in samples of this tissue

Co-expressed genes (300):
SPIN2A, MTND4P6, RP11-82H13.2, RPL21P104, HSPD1P7, SMARCE1P2, CEP170P1, MSI2, EIF2S2P5, ZMYND8, SLC22A9, TVP23A, RP11-507E23.1, FRG1KP, GAPDHP47, MYO3B, CCDC163, DDX41, LHCGR, RP13-585F24.1, GPR75-ASB3, RPL12P2, FRMD8, DNAJC19P9, RP11-26H16.1,
EXD1, RP11-69M1.4, ATMIN, HSPD1P1, KATNAL1, CPSF3, CHRNB4, RP3-522P13.1, KRTAP5-4, TATDN3, MEX3B, MBOAT2, HSPD1P2, RP11-248J23.5, SIGLEC15, SEC31B, RAB5A, ZNF252P, RP4-583P15.15, DDB2, POLR2I, ANKUB1, GGT7, TMEM80, DERA,
RP11-819M15.2, RP11-118F2.2, HRH1, GTF2IRD1P1, CIRSR, RAB29, SUCLG1, SERBP1P5, CMAS, ZNF275, RP11-288G3.3, MESD, ACTMAP, PIGL, ADK, ADIPOQ, SARDH, MAP7D3, RP11-346I3.2, TMEM130, FMO1, Z97634.3, RP4-635E18.9, CTC-454I21.3, PPHLN1,
IQCE, KCNV1, ZNF90P1, PMS1, MTND4LP30, ZNF382, FAHD2CP, RPL21P119, RORB, NDUFB4P11, CAPNS1, LRRC8E, RP5-864K19.6, RAB7B, RPL21P131, COX7C, RP3-393E18.1, RPL30P11, CFAP68, RPS7P11, ZNF641, MTCO1P22, NACC2, MRPL14, POLR1E,
XKR5, FRMD1, CDC42EP2, COLEC10, AKT2, DDX55, OLAH, PCDH11Y, PBLD, KCTD2, SIKE1, PCDHGA1, RP11-302I18.1, KLHL20, ARID1B, PBOV1, CDCA4, CHRNE, TMEM143, TMED4, TMTC4, TPK1, INAVA, AC073551.1, KCNRG,
PRELID2, CYP3A4, KCNJ5, SIGLEC14, TRIM14, VIPR2, CCDC136, PAPOLA, KCTD19, PAQR5, LEP, DCTN4, SCN11A, NVL, RBM20, ZNF154, LIPG, SERP2, ANKRD16, MASP2, CAMK2N1, SPATA31C1, UEVLD, MSS51, HSD17B10,
NUCKS1P1, AP000347.4, ELOVL2, TICAM1, RP11-597G23.1, RP11-267J23.1, THY1, SLC19A4P, KCTD6, MDM4, GIPR, CERS5, DNAJC24, CD209, NAF1, MAP3K12, RAB3GAP1, SLC25A26, PMPCB, PRSS27, NDUFA3, NACA4P, HRH4, ZNF765, ZNF566,
TAB3, INTS10, EIF4G3, MRLN, RP13-198D9.4, LRRC49, AC009302.2, HNRNPA3P4, GTF2H3, CZIB, PML, MEA1, ARL4D, COX5A, MOCS1, YWHAQP5, G6PC1, TRIM73, TBL1X, LRRC58, C9orf85, ARSG, CDC20B, TYW5, GTF2H5,
CDK19, STAMBPL1, TTC9C, XYLB, UBXN2A, DNAJC8, RPL15P3, RP11-480I12.9, NDUFAF5, RP11-382A20.3, GALNT4, PIP5KL1, QNG1, GSTT4, PDE6B, IZUMO2, INTS8, ZFX, SEMA4G, TMEM78, DNAJC30, ZNF595, CTD-2206N4.4, TEDDM1, MED15P9,
NUBP2, TSLIG1, ZNF208, TMEM266, CASP16P, TM2D3, SUCLG2, PRND, PLA2G4B, COX18, AKAP5, ZNF182, ZNF624, TERB1, SRSF12, ASB1, MKRN9P, TCEAL7, PHF11, TRIM68, PIGG, SMIM30, TMEM187, GVQW1, BCORP1,
SDHAF2, AKAP7, RP11-172F4.2, TM4SF19, EIF1AXP1, NFIC, NOS1, COL19A1, RP11-408P14.1, CLEC16A, DNAAF10, SIRT5, SYNRG, ZNF426, FLG2, PCDHGA6, PDLIM3, SULT2A1, WASHC4, PCSK7, RNFT2, ZNF99, CCNB3P1, PAK2, HCAR1,
ATXN2, BCAT2, CA6, RADX, ZNF213, ZYG11B, CCDC27, ZNF843, ZNF561, BRD10, RP11-2I17.1, ARL10, ATP1B3, TCF23, GRIP2, RP11-439L8.2, CHAF1B, RP11-646I6.3, UFD1, EML5, SDCBP2, RBM23, ZNF551, REEP2, RUNDC3A
